# Pericardial effusion

Organism: Homo sapiens
Source: DisGeNET, all sources
Class: Disease or Syndrome

Score 0.3 or more (2):
PLAT PTGS2

Score 0.1 to 0.3 (29):
- ACADVL (acyl-CoA dehydrogenase very long chain)
- C1QA (complement C1q A chain)
- C1R (complement C1r)
- SCARB2 (scavenger receptor class B member 2)
- CLCNKB (chloride voltage-gated channel Kb)
- DNASE1L3 (deoxyribonuclease 1L3)
- EPHB4 (EPH receptor B4)
- GBA1 (glucosylceramidase beta 1)
- IRAK1 (interleukin 1 receptor associated kinase 1)
- LMNA (lamin A/C)
- SMAD4 (SMAD family member 4)
- MYBPC3 (myosin binding protein C3)
- PMM2 (phosphomannomutase 2)
- PTPN14 (protein tyrosine phosphatase non-receptor type 14)
- RIT1 (Ras like without CAAX 1)
- SLC12A3 (solute carrier family 12 member 3)
- SPP1 (secreted phosphoprotein 1)
- STAT4 (signal transducer and activator of transcription 4)
- ADAMTS3 (ADAM metallopeptidase with thrombospondin type 1 motif 3)
- KIAA0586 (KIAA0586)
- ABCC9 (ATP binding cassette subfamily C member 9)
- AARS2 (alanyl-tRNA synthetase 2, mitochondrial)
- CDH23 (cadherin related 23)
- FAT4 (FAT atypical cadherin 4)
- ALG9 (ALG9 alpha-1,2-mannosyltransferase)
- PLVAP (plasmalemma vesicle associated protein)
- NLRP3 (NLR family pyrin domain containing 3)
- CCBE1 (collagen and calcium binding EGF domains 1)
- TMEM151B (transmembrane protein 151B)

Score below 0.1, mostly text-mined (67):
- ALB (albumin)
- CRP (C-reactive protein)
- EGFR (epidermal growth factor receptor)
- IL6 (interleukin 6)
- SMUG1 (single-strand-selective monofunctional uracil-DNA glycosylase 1)
- ADA (adenosine deaminase)
- IL10 (interleukin 10)
- AKT1 (AKT serine/threonine kinase 1)
- CAT (catalase)
- MS4A1 (membrane spanning 4-domains A1)
- CNP (2',3'-cyclic nucleotide 3' phosphodiesterase)
- MAPK14 (mitogen-activated protein kinase 14)
- ACE (angiotensin I converting enzyme)
- EDN1 (endothelin 1)
- EMP2 (epithelial membrane protein 2)
- ERBB2 (erb-b2 receptor tyrosine kinase 2)
- FABP4 (fatty acid binding protein 4)
- MLANA (melan-A)
- FLT4 (fms related receptor tyrosine kinase 4)
- GATA1 (GATA binding protein 1)
- IFNG (interferon gamma)
- IGF1 (insulin like growth factor 1)
- IL1B (interleukin 1 beta)
- IL2RA (interleukin 2 receptor subunit alpha)
- IL5 (interleukin 5)
- IL6ST (interleukin 6 cytokine family signal transducer)
- CXCL8 (C-X-C motif chemokine ligand 8)
- IL13 (interleukin 13)
- ISG20 (interferon stimulated exonuclease gene 20)
- KRAS (KRas proto-oncogene, GTPase)
- LEP (leptin)
- MET (MET proto-oncogene, receptor tyrosine kinase)
- MMP9 (matrix metallopeptidase 9)
- NPPB (natriuretic peptide B)
- NPPC (natriuretic peptide C)
- PAH (phenylalanine hydroxylase)
- PDCD1 (programmed cell death 1)
- POU2F2 (POU class 2 homeobox 2)
- S100A1 (S100 calcium binding protein A1)
- S100B (S100 calcium binding protein B)
- CCL2 (C-C motif chemokine ligand 2)
- SLC22A2 (solute carrier family 22 member 2)
- TAFAZZIN (tafazzin, phospholipid-lysophospholipid transacylase)
- TGFBR1 (transforming growth factor beta receptor 1)
- TNF (tumor necrosis factor)
- TNNI3 (troponin I3, cardiac type)
- TP53 (tumor protein p53)
- TPT1 (tumor protein, translationally-controlled 1)
- TYR (tyrosinase)
- VEGFA (vascular endothelial growth factor A)
- PKD2L1 (polycystin 2 like 1, transient receptor potential cation channel)
- ADIPOQ (adiponectin, C1Q and collagen domain containing)
- CABIN1 (calcineurin binding protein 1)
- FOXP3 (forkhead box P3)
- TLR7 (toll like receptor 7)
- TLR8 (toll like receptor 8)
- KRT20 (keratin 20)
- ELAC2 (elaC ribonuclease Z 2)
- ADGRV1 (adhesion G protein-coupled receptor V1)
- CARD16 (caspase recruitment domain family member 16)
- EMB (embigin)
- MIRLET7B (microRNA let-7b)
- MIR126 (microRNA 126)
- MIR21 (microRNA 21)
- MIR423 (microRNA 423)
- C20orf181 (chromosome 20 putative open reading frame 181)
- MIR3184 (microRNA 3184)

UMLS: C0031039
